Disease: Gastro-esophageal reflux disease with esophagitis
Species: Homo sapiens
Database: DisGeNET, all sources
UMLS: C0677659
Class: Disease or Syndrome

Score 0.1 to 0.3 (1):
CYP2C19

Score below 0.1, mostly text-mined (70):
IL1B, CXCL8, PTGS2, GSTP1, EPAS1, GAST, GSTM1, GSTT1, IL6, MT-CO2, TNF, IL33, MTCO2P12, APC, APOE, ATP12A, ATP4A, CDH1, CDX2, CRK, CRY1, MAPK14, CTNNB1, CYLD, DAPK1,
ECI1, EDN1, ESR1, GHR, GSTM2, HMOX1, HRH2, IGF1, IGF2, IGFBP3, IL1RN, IL2, CXCR1, IL10, IL12B, KCNH2, LEP, LTA, MLN, MMP3, MTHFR, MYO9B, PIK3CA, PIK3CB, PIK3CD,
PIK3CG, MAPK1, SOD1, ZEB1, TLR2, VDR, VIP, XRCC1, AIMP2, GRAP2, CLOCK, AHSA1, DKK1, RNF19A, POLDIP2, HPGDS, IL19, IL23A, MIR29A, OCLN
